# hesperetin

Organism: Homo sapiens
Source: Harmonizome dataset CTD Gene-Chemical Interactions
Set type: chemical
Association: gene-chemical associations by manual literature curation
Measurement: association by literature curation

A trihydroxyflavanone having the three hydroxy gropus located at the 3'-, 5- and 7-positions and an additional methoxy substituent at the 4'-position. (Chemical Entities of Biological Interest Ontology, CHEBI_28230)

Genes (37):
ABCC1 ABCC4 ABCC5 AHR BAX BCL2 CASP3 CAT CCL2 CCL5 CDK4 CDKN1A CEBPA CSF3 CYB5A CYCS CYP19A1 CYP1A1 CYP2E1 G6PD GSR IFNG IL1A IL1B IL6
NOS2 NQO1 NR1I2 POR PPARG PTGS2 SHBG SLC16A1 SOD1 SOD2 TNF TP53

Link: http://ctdbase.org/detail.go?type=chem&acc=C013015
